AXIN1 (Homo sapiens): relations recorded in curated interaction databases

AXIN1 interacts with AMER1 (IntAct/BioGRID) [PMID 17510365, 20128690, 22682247, 26496610]; AMMECR1 (IntAct) [PMID 21304492]; ANP32A (IntAct/BioGRID/HPRD) [PMID 16169070]; APC (BIND/IntAct/BioGRID/HPRD) [PMID 9734785, 10228155, 10811618, 11297546, 15327768, 16199882 and 10 more]; ARHGAP21 (IntAct/BioGRID) [PMID 26496610]; ARRB1 (IntAct/DIP/BioGRID) [PMID 19202075]; AXIN2 (IntAct/BioGRID/HPRD) [PMID 16601693, 20128690, 22682247]; BTRC (IntAct/BioGRID/HPRD) [PMID 10228155, 22682247, 24976009, 25900982, 29045831, 29789528 and 1 more]; CALCOCO2 (IntAct/BioGRID) [PMID 26871637]; CALD1 (IntAct/BioGRID) [PMID 30021884]; CARD9 (IntAct/BioGRID) [PMID 26871637]; CARM1 (BioGRID) [PMID 21242974]; CAV1 (BioGRID) [PMID 16890161]; CCDC57 (IntAct/BioGRID) [PMID 26871637]; CCN4 (HPRD) [PMID 16601693]; CDCA7L (BioGRID) [PMID 26871637]; CDH1 (HPRD) [PMID 17289029]; CRBN (BioGRID) [PMID 34489457]; CRMP1 (IntAct/BioGRID/HPRD) [PMID 16169070]; CSNK1A1 (IntAct/BioGRID/HPRD) [PMID 11884395, 11955436, 17510365, 19244247, 22682247, 26496610]; CSNK1D (IntAct/BioGRID) [PMID 26496610]; CSNK1E (IntAct/BioGRID/HPRD) [PMID 11487578, 11884395, 21988832, 22682247, 26496610]; CTNNA1 (IntAct/BioGRID) [PMID 26496610]; CTNNB1 (IntAct/DIP/BioGRID/HPRD) [PMID 9482734, 9501208, 9734785, 10228155, 12000790, 12421363 and 30 more]; DAB2 (BioGRID/HPRD) [PMID 12805222].
AXIN1 interacts with DAB2IP (IntAct/DIP) [PMID 20080667]; DACT1 (IntAct) [PMID 22470507]; DAXX (BioGRID) [PMID 17210684]; DDHD1 (IntAct/BioGRID) [PMID 30021884]; DIXDC1 (HPRD) [PMID 15262978]; DLG1 (IntAct) [PMID 22682247]; DVL1 (BioGRID/HPRD) [PMID 9482734, 10428961, 11113207, 11278246, 18632848, 33786993]; DVL2 (IntAct/DIP/BioGRID/HPRD) [PMID 10329628, 10829020, 21245303, 22773187, 23892894, 29659741 and 2 more]; DVL3 (IntAct/BioGRID/HPRD) [PMID 12805222, 20128690, 22682247]; EDNRA (DIP) [PMID 19202075]; EEF1A1 (IntAct/BioGRID/HPRD) [PMID 16169070]; EGLN3 (IntAct/BioGRID) [PMID 26972000]; ENTR1 (BioGRID) [PMID 26871637]; ETV6 (BioGRID) [PMID 26871637]; FBXW11 (IntAct/BioGRID) [PMID 22682247, 25332235, 25900982]; FOXM1 (BioGRID) [PMID 26912724]; FRAT1 (IntAct) [PMID 10428961, 10481074]; FXR1 (IntAct/BioGRID) [PMID 21653829]; FXR2 (IntAct/BioGRID) [PMID 21653829]; GAK (IntAct/BioGRID/HPRD) [PMID 16169070]; GAPVD1 (IntAct/BioGRID) [PMID 26496610]; GID8 (IntAct/BioGRID) [PMID 17510365, 28829046]; GLIS2 (HPRD) [PMID 17289029]; GMCL1 (BioGRID) [PMID 26871637]; GNAS (BioGRID) [PMID 16293724].
AXIN1 interacts with GOLGA2 (IntAct/BioGRID) [PMID 26871637]; GSK3A (IntAct/BioGRID) [PMID 17318175, 17510365, 19131971, 23602568, 23959799, 26496610 and 6 more]; GSK3B (BIND/IntAct/DIP/BioGRID/HPRD) [PMID 9482734, 9501208, 9734785, 10228155, 10481074, 11738041 and 43 more]; H1-0 (IntAct/BioGRID) [PMID 30021884]; H1-2 (IntAct/BioGRID) [PMID 30021884]; H1-5 (IntAct/BioGRID) [PMID 30021884]; HIPK2 (BioGRID) [PMID 19731416, 21057547, 23826318]; HNF4A (HPRD) [PMID 17289029]; HNRNPA2B1 (IntAct/BioGRID) [PMID 30021884]; HOMEZ (BioGRID) [PMID 26871637]; HTRA4 (IntAct/BioGRID) [PMID 31470122]; HTT (BioGRID) [PMID 20531388]; JUP (IntAct/BioGRID/HPRD) [PMID 10488109, 26496610, 26871637]; KAT5 (BioGRID) [PMID 19731416]; KRT17 (IntAct) [PMID 26496610]; KRT40 (IntAct/BioGRID) [PMID 26871637]; KRTAP10-3 (BioGRID) [PMID 26871637]; KRTAP4-12 (IntAct/BioGRID) [PMID 26871637]; KRTAP4-2 (IntAct/BioGRID) [PMID 26871637]; LAMTOR1 (BioGRID) [PMID 34821530]; LHX4 (IntAct/BioGRID) [PMID 26871637]; LHX8 (BioGRID) [PMID 26871637]; LMO2 (IntAct/BioGRID) [PMID 21988832]; LRP5 (BioGRID/HPRD) [PMID 11336703, 18632848, 18762581, 19075000]; LRP6 (IntAct/DIP/BioGRID/HPRD) [PMID 12897152, 16890161, 19107203, 20128690, 22682247, 23892894 and 3 more].
AXIN1 interacts with MAEA (IntAct) [PMID 17510365]; MAP3K1 (IntAct/BioGRID) [PMID 10829020, 11884395, 15262978, 20128690, 22682247, 24135036]; MAP3K2 (BioGRID) [PMID 26884171]; MAP3K4 (BioGRID/HPRD) [PMID 15262978, 17726008]; MAPK3 (IntAct) [PMID 17510365]; MAPRE1 (IntAct/BioGRID) [PMID 26496610]; MDFI (IntAct/BioGRID) [PMID 26871637]; MEOX2 (BioGRID) [PMID 26871637]; MID2 (IntAct/BioGRID) [PMID 26871637]; MKRN1 (BioGRID) [PMID 29713058]; MTUS2 (IntAct/BioGRID) [PMID 26871637]; MYC (IntAct/BioGRID) [PMID 19131971]; MYOT (IntAct/BioGRID) [PMID 21988832]; NBR1 (BioGRID) [PMID 26871637]; NCK2 (BioGRID/HPRD) [PMID 11557983]; NIN (IntAct) [PMID 19390532]; NTAQ1 (IntAct/BioGRID) [PMID 28514442, 33961781]; NUTM1 (BioGRID) [PMID 26871637]; PHF6 (IntAct) [PMID 22682247]; PIAS1 (HPRD) [PMID 12223491]; PIN1 (IntAct/BioGRID) [PMID 19131971]; PML (IntAct/BioGRID) [PMID 21057547]; PNMA2 (BioGRID) [PMID 33961781]; PPM1A (IntAct) [PMID 10644691]; PPP1CA (IntAct/BioGRID) [PMID 17318175].
AXIN1 interacts with PPP2CA (IntAct/BioGRID/HPRD) [PMID 9920888, 10644691, 17510365, 19131971, 22682247, 35530152]; PPP2CB (HPRD) [PMID 9920888]; PPP2R1A (IntAct) [PMID 17510365]; PPP2R2A (IntAct) [PMID 17510365]; PPP2R5A (IntAct/BioGRID) [PMID 11297546, 19131971, 33961781]; PPP2R5B (HPRD) [PMID 10698523]; PPP2R5C (IntAct/HPRD) [PMID 10698523, 17510365]; PRC1 (BioGRID) [PMID 26941395]; PRKAA1 (BioGRID) [PMID 31995728]; PRKAG1 (BioGRID) [PMID 31983282]; PRMT1 (IntAct/BioGRID) [PMID 21242974]; PSMD2 (IntAct) [PMID 22682247]; PSMD6 (IntAct) [PMID 22682247]; PSTPIP1 (IntAct/BioGRID) [PMID 26871637]; PTBP3 (IntAct) [PMID 22575643]; PUF60 (IntAct/BioGRID) [PMID 26496610]; RANBP10 (IntAct) [PMID 17510365]; RANBP2 (IntAct) [PMID 22682247]; RANBP9 (IntAct) [PMID 17510365]; RCHY1 (BioGRID) [PMID 19731416]; RNF111 (IntAct/BioGRID/HPRD) [PMID 16601693, 26871637]; RNF4 (BioGRID) [PMID 29180619]; RNF43 (BioGRID) [PMID 32965059, 34702444]; RPS27A (DIP) [PMID 19759537]; RUNX2 (HPRD) [PMID 15262978].
AXIN1 interacts with SCYL1 (IntAct/BioGRID) [PMID 26871637]; SENP2 (HPRD) [PMID 11997515]; SH3GL1 (IntAct/HPRD) [PMID 16169070]; SIAH1 (BioGRID) [PMID 26871637, 28546513]; SKI (BioGRID) [PMID 21795712]; SKIL (BioGRID) [PMID 21795712]; SMAD2 (HPRD) [PMID 11438668]; SMAD3 (IntAct/HPRD) [PMID 11438668, 16601693]; SMAD6 (HPRD) [PMID 16601693]; SMAD7 (IntAct/BioGRID/HPRD) [PMID 16601693, 18593713]; SMURF1 (BioGRID) [PMID 23959799, 24700460]; SMURF2 (BioGRID) [PMID 20858899]; SMYD2 (IntAct/BioGRID) [PMID 17353931]; SP1 (BioGRID) [PMID 30181396]; SPRED1 (IntAct) [PMID 32814053]; SQSTM1 (BioGRID) [PMID 34743698]; STING1 (BioGRID) [PMID 35281267]; STRAP (BioGRID) [PMID 21502811]; STX11 (IntAct/BioGRID) [PMID 26871637]; SUMO1 (IntAct/BioGRID) [PMID 26871637]; SUMO1P1 (IntAct/BioGRID) [PMID 26871637]; TFDP1 (IntAct) [PMID 22773187]; TFIP11 (IntAct/BioGRID) [PMID 26871637]; TGFBR1 (HPRD) [PMID 11438668, 16601693]; TGIF1 (IntAct) [PMID 25873176].
AXIN1 interacts with TNFAIP3 (BioGRID) [PMID 23671587]; TNIP2 (BioGRID) [PMID 27609421]; TNKS (BioGRID) [PMID 25547115, 30472184, 31554794, 32698014]; TNKS2 (IntAct/BioGRID) [PMID 22153077, 31554794]; TP53 (IntAct/BioGRID) [PMID 19731416, 21057547, 23826318]; TP53BP2 (BioGRID) [PMID 26871637]; TRAF2 (IntAct/BioGRID) [PMID 26871637]; TRIM11 (BioGRID) [PMID 35237324]; TRIM15 (IntAct/BioGRID) [PMID 26871637]; TRIM25 (BioGRID) [PMID 29117863]; TRIM27 (IntAct/BioGRID) [PMID 26871637]; TRIM29 (IntAct) [PMID 19249679]; TRIM37 (IntAct/BioGRID) [PMID 26871637]; TRIM42 (BioGRID) [PMID 26871637]; TRIM54 (BioGRID) [PMID 34956880]; TRIM65 (BioGRID) [PMID 28754688]; TRIP6 (IntAct/BioGRID) [PMID 26871637]; TSC1 (IntAct/BioGRID/HPRD) [PMID 12511557, 21653829]; TSC2 (BioGRID/HPRD) [PMID 12511557]; TSGA10 (BioGRID) [PMID 26871637]; TUBG1 (IntAct) [PMID 19390532]; UBA52 (DIP) [PMID 19759537]; UBB (DIP) [PMID 19759537]; UBC (IntAct/DIP/BioGRID) [PMID 17510365, 19759537, 22682247]; UBR5 (BioGRID) [PMID 36224534].
AXIN1 interacts with UCHL5 (BioGRID) [PMID 35256667]; USP15 (BioGRID) [PMID 26884171]; USP34 (IntAct) [PMID 17510365]; USP44 (BioGRID) [PMID 32285989]; USP7 (IntAct/BioGRID) [PMID 17510365, 29045831, 31519875]; USP9X (IntAct) [PMID 17510365, 22682247]; UTP14A (IntAct/BioGRID/HPRD) [PMID 16169070]; WDR26 (IntAct/BioGRID) [PMID 17510365, 27098453]; WSB1 (BioGRID) [PMID 35530152]; WWTR1 (IntAct) [PMID 24976009]; XPO1 (BioGRID) [PMID 26673895]; YAP1 (IntAct/BioGRID) [PMID 24976009, 29789528]; YTHDC2 (IntAct) [PMID 22682247]; ZBTB26 (IntAct/BioGRID) [PMID 26871637]; ZFYVE19 (IntAct/BioGRID) [PMID 26871637]; ZNF318 (IntAct) [PMID 22682247]; ZRANB1 (BioGRID) [PMID 35944360].
AXIN1 is in a complex with APC (IntAct/CORUM) [PMID 10906131, 11157977, 14681455, 16188939, 23169527, 25200911]; APC2 (IntAct) [PMID 14681455, 23169527, 25200911]; ATP6V0C (CORUM) [PMID 25002183]; ATP6V0D1 (CORUM) [PMID 25002183]; ATP6V1A (CORUM) [PMID 25002183]; ATP6V1B2 (CORUM) [PMID 25002183]; CSNK1A1 (IntAct) [PMID 14681455, 23169527, 25200911]; CTNNB1 (CORUM) [PMID 10906131, 11157977, 11818547, 16188939, 27046831]; DAXX (CORUM) [PMID 17210684]; DIXDC1 (CORUM) [PMID 15262978]; DVL1 (CORUM) [PMID 15972957]; FOXM1 (CORUM) [PMID 26912724]; GID8 (CORUM) [PMID 28829046]; GSK3A (IntAct) [PMID 14681455, 23169527, 25200911]; GSK3B (IntAct/CORUM) [PMID 10906131, 11157977, 11818547, 14681455, 15972957, 23169527 and 3 more]; HIPK2 (CORUM) [PMID 15526030, 17210684]; LAMTOR1 (CORUM) [PMID 25002183]; LAMTOR2 (CORUM) [PMID 25002183]; LAMTOR3 (CORUM) [PMID 25002183]; LAMTOR4 (CORUM) [PMID 25002183]; LAMTOR5 (CORUM) [PMID 25002183]; MAP3K4 (CORUM) [PMID 15262978]; PPP2R5A (CORUM) [PMID 11818547]; PRKAA1 (CORUM) [PMID 25002183]; PRKAB1 (CORUM) [PMID 25002183].
AXIN1 is in a complex with PRKAG1 (CORUM) [PMID 25002183]; SETD7 (CORUM) [PMID 27046831]; SMAD3 (CORUM) [PMID 11438668]; STK11 (CORUM) [PMID 25002183]; TGFBR1 (CORUM) [PMID 11438668]; TP53 (CORUM) [PMID 15526030, 17210684]; TSC1 (CORUM) [PMID 15972957]; TSC2 (CORUM) [PMID 15972957]; YAP1 (CORUM) [PMID 27046831].